# vitreous

Organism: Danio rerio
Source: ZFIN single-gene phenotypes, by affected structure or process
Aspect: zebrafish anatomy

Portion of organism substance that is a gelatinous extracellular matrix structure that fills the vitreous cavity of the eye.

Genes whose perturbation gives this phenotype (4):
- kcnj13 (potassium inwardly rectifying channel subfamily J member 13): (fibrillary) kcnj13<td15/td15> ZDB-PUB-191026-9
- lrp2a (low density lipoprotein receptor-related protein 2a): (increased size) lrp2a<mw1/mw1> ZDB-PUB-110503-7
- surf1 (SURF1 cytochrome c oxidase assembly factor): (increased size) surf1<cri1/cri1> ZDB-PUB-230217-33
- trim33 (tripartite motif containing 33): (macrophage decreased amount) trim33<tb222b/tb222b> (TU) ZDB-PUB-170721-7

Identifier: ZFA:0005561
Synonyms: vitreous body; vitreous humor
Parent terms: is a anatomical entity; is a portion of organism substance; part of posterior segment eye
